# hydrogen sulfide biosynthetic process

Organism: Drosophila melanogaster
Source: Gene Ontology annotations
Aspect: biological process
Evidence codes: IMP mutant phenotype

The chemical reactions and pathways resulting in the formation of hydrogen sulfide, H2S.

Genes annotated directly (3):
- CG12279 (uncharacterized protein): involved in, IMP PMID:40563325
- Cbs (Cystathionine beta-synthase): involved in, IMP PMID:40563325
- Cth (Cystathionine gamma-lyase): involved in, IMP PMID:40563325

Identifier: GO:0070814
Synonyms: hydrogen sulfide anabolism; hydrogen sulfide biosynthesis; hydrogen sulfide formation; hydrogen sulfide synthesis; hydrogen sulphide biosynthesis; hydrogen sulphide biosynthetic process
Parent terms: is a sulfur compound biosynthetic process; is a hydrogen sulfide metabolic process
